intermediate cell mass of mesoderm
Danio rerio, FishEnrichr library Anatomy GeneRIF

Set type: genes linked to the term through PubMed papers that mention both

Genes (15):
cebpa, crim1, csrnp1a, ctcf, irf8, LOC101885606, nphp4, plcg1, ptpn9a, runx1, smoc2, spi1b, stat3, tal1, tet2
